Hsd17b11
Mus musculus, miEAA, NPInter mature

microRNAs (8):
- mmu-miR-466g
- mmu-miR-205-5p
- mmu-miR-379-3p
- mmu-miR-489-3p
- mmu-miR-203-3p
- mmu-miR-201-5p
- mmu-miR-425-3p
- mmu-miR-1839-3p
